inositol-3-phosphate synthase activity
Saccharomyces cerevisiae S288C, Gene Ontology annotations

Catalysis of the reaction: D-glucose 6-phosphate = 1D-myo-inositol 3-phosphate. This reaction requires NAD, which dehydrogenates the CHOH group to CO at C-5 of the glucose 6-phosphate, making C-6 into an active methylene, able to condense with the aldehyde at C-1. Finally, the enzyme-bound NADH reconverts C-5 into the CHOH form.

Identifier: GO:0004512
Parent terms: is a intramolecular lyase activity
Aspect: molecular function
Evidence codes: EXP inferred from experiment; IBA biological aspect of ancestor; IDA direct assay; IEA electronic annotation; IMP mutant phenotype; RCA reviewed computational analysis

Genes annotated directly (1):
- INO1 (inositol-3-phosphate synthase INO1): enables, EXP PMID:14684747; IMP PMID:23902760; IDA PMID:7016881; IDA PMID:8813765; 3 more
